Relations of Saccharomyces cerevisiae NRP1 in curated interaction databases, through Pathway Commons

NRP1 interacts with AAR2 (IntAct) [PMID 16429126]; ATG12 (IntAct) [PMID 14690591]; COG1 (IntAct) [PMID 16429126]; COG2 (IntAct) [PMID 16429126]; COG3 (IntAct) [PMID 16429126]; COG4 (IntAct) [PMID 16429126]; COG5 (IntAct) [PMID 16429126]; COG6 (IntAct) [PMID 16429126]; COG7 (IntAct) [PMID 16429126]; COG8 (IntAct) [PMID 16429126]; HRP1 (IntAct) [PMID 16429126]; IMD3 (IntAct) [PMID 16429126]; IMD4 (IntAct) [PMID 16429126]; NRD1 (IntAct) [PMID 16429126]; PAB1 (IntAct) [PMID 16429126]; PUS7 (IntAct) [PMID 16429126]; RPS20 (IntAct) [PMID 16429126]; SEN1 (IntAct) [PMID 16429126]; SSA2 (IntAct) [PMID 16429126]; TIF1 (IntAct) [PMID 16429126]; TOM1 (BioGRID) [PMID 27552055]; XRN1 (IntAct) [PMID 16429126].